Set: u12-type spliceosomal complex
Species: Homo sapiens
Database: Harmonizome dataset GO Cellular Component Annotations
Description: Any spliceosomal complex that forms during the splicing of a messenger RNA primary transcript to excise an intron; the series of U12-type spliceosomal complexes is involved in the splicing of the majority of introns that contain atypical AT-AC terminal dinucleotides, as well as other non-canonical introns. The entire splice site signal, not just the terminal dinucleotides, is involved in determining which spliceosome utilizes the site. (Gene Ontology, GO_0005689)
Link: http://amigo.geneontology.org/amigo/term/GO:0005689
Set type: cellular component
Association: gene-cellular component associations from curated gene annotations
Measurement: association by literature curation

Genes (24):
DHX15 PDCD7 PHF5A RNPC3 SF3B1 SF3B2 SF3B3 SF3B4 SF3B5 SF3B6 SNRNP25 SNRNP35 SNRNP48 SNRPB SNRPD1 SNRPD2 SNRPD3 SNRPE SNRPF SNRPG YBX1 ZCRB1 ZMAT5 ZRSR2
